# glucosamine-6-phosphate deaminase activity

Organism: Candida dubliniensis CD36
Source: Gene Ontology annotations
Aspect: molecular function
Evidence codes: IEA electronic annotation

Catalysis of the reaction: D-glucosamine 6-phosphate + H2O = beta-D-fructose 6-phosphate + NH4.

Genes annotated directly (1):
- NAG1 (Nag1p): enables, IEA

Identifier: GO:0004342
Parent terms: is a deaminase activity
